Organism: Homo sapiens
Source: Harmonizome

PMC2864663__F4: FOS, JUN, PCNA
  Aging-related upregulation of AP-1 signaling in VSMC (Pathway Figure Optical Character Recognition, )
PMC2048738__F1: GCA, GIP, HPR
  Reactions of the Calvin cycle, starch synthesis, photosynthetic carbon oxygenation pathway, triose-P export, and Suc synthesis represented in the model (Supplemental Appendix S1, A and B) (Pathway Figure Optical Character Recognition, )
PMC2933269__F1: FSHB, SMAD3, SMAD4, SMAD7
  Activin signaling regulates transcription of the FSHB gene (Pathway Figure Optical Character Recognition, )
PMC2709429__F11: CD36, DDC, NOX1
  Production of Superoxide Anions by Keratinocytes Initiates P. acnes-Induced Inflammation of the Skin (Pathway Figure Optical Character Recognition, )
PMC2756763__F1: CYP19A1, HSD17B1, STS
  Aromatase: synthesis of estrogen in postmenopausal women and its inhibition by aromatase inhibitors (Pathway Figure Optical Character Recognition, )
PMC1934514__F2: BRAF, EGF, FOXO1, IRS2, MTOR, PI3
  Mechanisms of Action of GLP-1 in the Pancreas (Pathway Figure Optical Character Recognition, )
PMC17314__F1: CAT, CD2, SRI, SRP19, SRP54
  An integrated view of the biology of Halobacterium NRC-1 (Pathway Figure Optical Character Recognition, )
PMC2996236__F2: NLRP12, NLRP3, NLRP7, PSTPIP1
  Autoinflammatory disease regulated by IL-1B (inflammasomopathies) and NFKB (Pathway Figure Optical Character Recognition, )
PMC2670105__F1: BRAF, EGF, KSR1
  IMP impedes Ras mitogenic signaling by limiting KSR1 complexes (Pathway Figure Optical Character Recognition, )
PMC199181__F1: REL, RELA, RELB
  Biochemistry of NFKB activation (Pathway Figure Optical Character Recognition, )
PMC2605641__F2: G6PD, GCLC, GCLM, NQO1, PRX
  Nrf2-ARE Pathway: An Indicator and Modulator of Oxidative Stress in Neurodegeneration (Pathway Figure Optical Character Recognition, )
PMC2874225__F1: DMC1, RAD51, SPO11
  The DSBR and SDSA meiotic recombination models (Pathway Figure Optical Character Recognition, )
PMC2816169__F6: PROK1, PROKR1, RCAN1, RCAN2, RCAN3
  Prokineticin (PROK1) induction of regulator of calcineurin 1 isoform 4 (RCAN1-4) and interleukin (IL-11) (Pathway Figure Optical Character Recognition, )
PMC2818240__F5: SMAD2, SMAD3, SMAD4, SP1
  Oxidative stress and glutathione in TGF-Beta-mediated fibrogenesis (Pathway Figure Optical Character Recognition, )
PMC3237851__F8: AR, SGK1, TYR
  Proposed signaling pathway for the role of SGK1 in Ang II-mediated cell survival (Pathway Figure Optical Character Recognition, )
PMC2992886__F3: CD40, TRAF1, TRAF2
  Genes associated with autoimmunity regulate the CD40/NFKB signaling pathway (Pathway Figure Optical Character Recognition, )
PMC3148591__F2: GSK3B, JAK2, PDK1, STAT3
  Major signaling pathways of IPC- and Ipost-mediated protection against cardiac cell death (Pathway Figure Optical Character Recognition, )
PMC2871634__F4: APC, FRAT1, FRZB, GSK3B, WIF1
  WNT/Beta-catenin signaling pathway (Pathway Figure Optical Character Recognition, )
PMC2391280__F1: AKT1, COMT, DRD1, DRD2
  A signaling pathway AKTing up in schizophrenia (Pathway Figure Optical Character Recognition, )
PMC1681468__F5: EGF, EGFR, GAB1, GRB2, SHE
  Ellipsis in drawing association states of proteins using an 'address' (Pathway Figure Optical Character Recognition, )
PMC2918880__F1: ATF6, BCL2, XBP1
  Schematic depiction of selected core elements of the unfolded protein response (UPR), featuring the components measured herein (; ; ; ) (Pathway Figure Optical Character Recognition, )
PMC3180573__F1: KEAP1, MAF, SQSTM1
  Targeting the Nrf2-Keap1 antioxidant defence pathway for neurovascular protection in stroke (Pathway Figure Optical Character Recognition, )
PMC2666844__F3: APC, AXIN1, AXIN2
  In the absence of Wnt stimulation, the APC (adenomatous polyposis coli) forms a trimeric complex, known as the "destruction complex," with glycogen synthase kinase-3B (GSK) and Axin (Pathway Figure Optical Character Recognition, )
PMC3141988__F6: CDH1, LAT, LATS1, LATS2, MST1
  An E-cadherin-mediated Hippo signaling pathway (Pathway Figure Optical Character Recognition, )
PMC137069__F1: GAS1, HIP1, RAB23, SMO, SUFU
  Hh-signaling pathway (Pathway Figure Optical Character Recognition, )
PMC3163143__F2: MAX, MDM2, MYCL
  Schematic presentation of molecular changes associated with N-Myc amplification in neuroblastoma (Pathway Figure Optical Character Recognition, )
PMC3068308__F5: SMAD2, SMAD3, SMAD4, SMAD7
  TGFB signaling pathway (Pathway Figure Optical Character Recognition, )
PMC2902440__F7: HNF1A, HNF4A, PDX1
  Key pathway involved in MODY diabetes (Pathway Figure Optical Character Recognition, )
PMC2575183__F7: CDH1, GSK3B, ILK, LEF1, TGFB1, TGFB3
  Proposed signaling mechanism that stimulates EMT (Pathway Figure Optical Character Recognition, )
PMC2491599__F3: APC, CAT, FZD3, NLK, ROCK2, WIF1
  Wnt signaling pathwhay in cervical cancer (Pathway Figure Optical Character Recognition, )

Collection: PFOCR Pathway Figure Associations 2023
